Relations of Homo sapiens TLE5 in curated interaction databases, through Pathway Commons

TLE5 interacts with ABI2 (IntAct/BioGRID) [PMID 25416956, 29892012, 32296183]; ACTMAP (IntAct/BioGRID) [PMID 32296183]; AEN (IntAct/BioGRID) [PMID 25416956]; AGR2 (IntAct/BioGRID) [PMID 32296183]; AIRIM (IntAct/BioGRID) [PMID 25416956, 32296183]; AKAP8L (IntAct/BioGRID) [PMID 32296183]; ANAPC11 (IntAct/BioGRID) [PMID 32296183]; ANKRD11 (IntAct/BioGRID) [PMID 32296183]; AR (IntAct/BioGRID/HPRD) [PMID 11416139, 20163360, 33640491]; ARHGAP32 (IntAct/BioGRID) [PMID 25416956]; ARX (IntAct/BioGRID) [PMID 21653829]; ASB3 (IntAct/BioGRID) [PMID 32296183]; ATN1 (IntAct/BioGRID/HPRD) [PMID 16713569]; ATOSB (IntAct/BioGRID) [PMID 32296183]; ATP6V0D1 (IntAct/BioGRID) [PMID 27107012]; ATXN1 (IntAct) [PMID 32814053]; ATXN1L (BioGRID) [PMID 16713569]; BAG4 (IntAct/BioGRID) [PMID 32296183]; BAHD1 (IntAct/BioGRID) [PMID 25416956, 32296183]; BCL6 (IntAct/BioGRID) [PMID 25416956, 27107012]; BHLHE40 (IntAct/BioGRID) [PMID 25416956, 32296183]; BIRC7 (IntAct/BioGRID) [PMID 25416956, 31515488, 32296183]; BPIFA1 (IntAct/BioGRID) [PMID 32296183]; BYSL (IntAct/BioGRID) [PMID 25416956, 27107012, 32296183]; C10orf55 (IntAct/BioGRID) [PMID 32296183].
TLE5 interacts with C14orf119 (IntAct/BioGRID) [PMID 32296183]; C1orf216 (IntAct/BioGRID) [PMID 25416956]; C1orf94 (IntAct/BioGRID) [PMID 25416956, 32296183]; C2CD6 (IntAct/BioGRID) [PMID 32296183]; C7orf57 (BioGRID) [PMID 32296183]; CABP2 (IntAct/BioGRID) [PMID 32296183]; CABP4 (IntAct/BioGRID) [PMID 27107012]; CABP5 (IntAct/BioGRID) [PMID 32296183]; CALCOCO2 (IntAct/BioGRID) [PMID 25416956]; CAPN1 (BioGRID) [PMID 12358155]; CARD9 (IntAct/BioGRID) [PMID 25416956, 31515488]; CBL (BioGRID) [PMID 36470425]; CCDC120 (IntAct/BioGRID) [PMID 32296183]; CCDC57 (IntAct/BioGRID) [PMID 25416956]; CCL7 (IntAct/HPRD) [PMID 16169070]; CCNJL (IntAct/BioGRID) [PMID 25416956]; CCNK (IntAct/BioGRID) [PMID 25416956, 32296183]; CCNO (IntAct/BioGRID) [PMID 32296183, 33961781]; CEP43 (IntAct/BioGRID) [PMID 26496610]; CEP70 (IntAct) [PMID 30886144]; CFAP206 (IntAct/BioGRID) [PMID 25416956]; CFAP68 (IntAct/BioGRID) [PMID 32296183]; CIB3 (IntAct/BioGRID) [PMID 25416956, 32296183]; CLIC3 (IntAct/BioGRID) [PMID 32296183]; CLIP3 (IntAct/BioGRID) [PMID 32296183].
TLE5 interacts with CNFN (IntAct/BioGRID) [PMID 32296183]; COA7 (IntAct/BioGRID) [PMID 32296183]; CPSF7 (IntAct/BioGRID) [PMID 25416956, 32296183]; CRACR2A (IntAct/BioGRID) [PMID 25416956, 31515488, 32296183]; CRX (IntAct/BioGRID) [PMID 25416956, 32296183]; CSNK1D (BioGRID) [PMID 33754069]; CSNK1E (BioGRID) [PMID 33754069]; CSNK2A1 (IntAct/BioGRID) [PMID 32296183]; CSTF2 (IntAct/BioGRID) [PMID 32296183]; CSTF2T (IntAct/BioGRID) [PMID 32296183]; CT55 (IntAct/BioGRID) [PMID 32296183]; CTBP2 (IntAct/BioGRID) [PMID 32296183]; CYSRT1 (IntAct/BioGRID) [PMID 32296183]; DAZAP2 (IntAct/BioGRID) [PMID 32296183]; DCUN1D1 (IntAct/BioGRID) [PMID 27107012]; DDX6 (IntAct/BioGRID) [PMID 25416956, 32296183]; DGCR6 (BioGRID) [PMID 24722188]; DIP2A (IntAct/BioGRID) [PMID 25416956]; DMRT2 (IntAct/BioGRID) [PMID 32296183]; DMRT3 (IntAct/BioGRID) [PMID 32296183]; DMRTB1 (IntAct/BioGRID) [PMID 32296183]; DNMT3L (BioGRID) [PMID 24952347]; DOK6 (IntAct/BioGRID) [PMID 32296183]; DVL2 (IntAct/BioGRID) [PMID 27107012]; DVL3 (IntAct/BioGRID) [PMID 32296183].
TLE5 interacts with DYDC1 (IntAct/BioGRID) [PMID 32296183]; EAF1 (IntAct/BioGRID) [PMID 25416956, 32814053]; EAF2 (IntAct/BioGRID) [PMID 27107012]; EFEMP2 (IntAct/BioGRID) [PMID 32296183]; EFHC1 (IntAct/BioGRID) [PMID 32296183]; EIF1AD (IntAct/BioGRID) [PMID 32296183]; EIF4E2 (IntAct/BioGRID) [PMID 25416956]; ELAVL1 (BioGRID) [PMID 19322201]; ELF5 (IntAct/BioGRID) [PMID 35140242]; EN1 (IntAct/BioGRID) [PMID 33961781, 35140242]; ERF (IntAct/BioGRID) [PMID 32296183]; ERG (IntAct/BioGRID) [PMID 35140242]; EXOSC5 (IntAct/BioGRID) [PMID 32296183]; EYA2 (IntAct/BioGRID) [PMID 32296183]; FAM124A (IntAct/BioGRID) [PMID 25416956]; FAM124B (IntAct/BioGRID) [PMID 25416956, 32296183]; FAM168B (IntAct/BioGRID) [PMID 32296183]; FAM217B (IntAct/BioGRID) [PMID 32296183]; FAM90A1 (IntAct/BioGRID) [PMID 32296183]; FANCG (IntAct/BioGRID) [PMID 27107012]; FBF1 (IntAct/BioGRID) [PMID 25416956]; FCHSD2 (IntAct/BioGRID) [PMID 32296183]; FEV (IntAct/BioGRID) [PMID 35140242]; FHL3 (IntAct/BioGRID) [PMID 27107012]; FOS (IntAct/BioGRID) [PMID 35140242].
TLE5 interacts with FOSB (IntAct/BioGRID) [PMID 32296183]; FOXD2 (IntAct/BioGRID) [PMID 32296183]; FOXI1 (IntAct/BioGRID) [PMID 35140242]; FOXL1 (IntAct/BioGRID) [PMID 35140242]; FOXN1 (IntAct/BioGRID) [PMID 32296183]; FOXP2 (IntAct/BioGRID) [PMID 25416956, 32296183]; FOXQ1 (IntAct/BioGRID) [PMID 35140242]; FRS3 (IntAct/BioGRID) [PMID 25416956, 32296183]; FSD2 (IntAct/BioGRID) [PMID 25416956, 31515488, 32296183]; FXR1 (IntAct/BioGRID) [PMID 21653829]; FXR2 (IntAct/BioGRID) [PMID 21653829]; GABARAP (IntAct/HPRD) [PMID 16169070]; GATA1 (IntAct/BioGRID) [PMID 32296183]; GATA2 (IntAct/BioGRID) [PMID 35140242]; GATA3 (IntAct/BioGRID) [PMID 35140242]; GCC1 (IntAct/BioGRID) [PMID 32296183]; GEM (IntAct/BioGRID) [PMID 32296183]; GFAP (IntAct/BioGRID) [PMID 25416956]; GFI1B (IntAct/BioGRID/HPRD) [PMID 16713569]; GIGYF1 (IntAct/BioGRID) [PMID 32296183]; GLIS2 (IntAct/BioGRID) [PMID 32296183]; GLRX3 (IntAct/BioGRID) [PMID 27107012]; GOLGA2 (IntAct/BioGRID) [PMID 25416956, 27107012, 32296183]; GOLGA6L9 (IntAct/BioGRID) [PMID 32296183]; GORASP2 (IntAct/BioGRID) [PMID 25416956, 29892012, 32296183].
TLE5 interacts with GPANK1 (IntAct/BioGRID) [PMID 32296183]; GPATCH2L (IntAct/BioGRID) [PMID 32296183]; GRAP2 (IntAct/BioGRID) [PMID 27107012]; GRB2 (IntAct/BioGRID) [PMID 25416956]; GRN (IntAct/BioGRID) [PMID 32296183]; GTF2E1 (BioGRID/HPRD) [PMID 11416139]; GYS1 (IntAct/BioGRID) [PMID 32296183]; HDAC3 (IntAct) [PMID 21251616]; HDAC4 (IntAct/BioGRID) [PMID 32296183]; HDHD3 (IntAct/BioGRID) [PMID 32296183]; HELT (IntAct/BioGRID) [PMID 32296183]; HES6 (BioGRID) [PMID 33961781]; HEXIM2 (IntAct/BioGRID) [PMID 32296183]; HGH1 (BioGRID) [PMID 22863883]; HGS (IntAct/BioGRID) [PMID 22863883, 26871637, 32296183]; HHEX (IntAct/BioGRID) [PMID 32296183]; HLX (IntAct/BioGRID) [PMID 28514442, 33961781]; HMGB1 (BioGRID/HPRD) [PMID 11748221]; HNF1A (BioGRID) [PMID 11266540]; HNF1B (IntAct/BioGRID) [PMID 35140242]; HNF4A (IntAct/BioGRID) [PMID 35140242]; HNRNPAB (IntAct/BioGRID) [PMID 17353931]; HNRNPF (IntAct/BioGRID) [PMID 25416956, 32296183]; HNRNPH1 (BioGRID) [PMID 26760575]; HNRNPH2 (IntAct/BioGRID) [PMID 27107012].
TLE5 interacts with HNRNPK (IntAct/BioGRID) [PMID 32296183]; HNRNPL (BioGRID) [PMID 28611215]; HNRNPLL (BioGRID) [PMID 26871637]; HOMEZ (IntAct/BioGRID) [PMID 25416956, 32296183]; HOXA1 (IntAct/BioGRID) [PMID 32296183]; HOXB5 (IntAct/BioGRID) [PMID 32296183]; HOXC8 (IntAct/BioGRID) [PMID 32296183]; HOXC9 (IntAct/BioGRID) [PMID 32296183]; HTT (IntAct) [PMID 32814053]; HULC (BioGRID) [PMID 32572027]; IKZF1 (IntAct) [PMID 30886144]; IKZF3 (IntAct/BioGRID) [PMID 25416956, 27107012, 32296183]; INO80B (IntAct/BioGRID) [PMID 32296183]; INO80E (IntAct/BioGRID) [PMID 32296183]; INPP5J (IntAct/BioGRID) [PMID 32296183]; IRF4 (IntAct/BioGRID) [PMID 35140242]; IRX2 (IntAct/BioGRID) [PMID 32296183]; IRX6 (IntAct/BioGRID) [PMID 32296183]; ISX (IntAct/BioGRID) [PMID 35140242]; KANK2 (IntAct/BioGRID) [PMID 25416956, 32296183]; KDM1A (IntAct/BioGRID) [PMID 32296183]; KIFC3 (IntAct/BioGRID) [PMID 25416956, 32296183]; KLF1 (IntAct/BioGRID) [PMID 32296183]; KLF3 (IntAct/BioGRID) [PMID 35140242]; KLF4 (IntAct/BioGRID) [PMID 32296183].
TLE5 interacts with KLF5 (IntAct/BioGRID) [PMID 35140242]; KLF8 (IntAct/BioGRID) [PMID 35140242]; KLHDC7B (IntAct/BioGRID) [PMID 32296183]; KLK15 (BioGRID) [PMID 33961781]; KRT13 (IntAct/BioGRID) [PMID 25416956, 31515488]; KRT15 (IntAct/BioGRID) [PMID 25416956]; KRT31 (IntAct/BioGRID) [PMID 25416956]; KRT34 (IntAct/BioGRID) [PMID 32296183]; KRT35 (IntAct/BioGRID) [PMID 32296183]; KRT40 (IntAct/BioGRID) [PMID 25416956, 32296183]; KRTAP10-11 (IntAct/BioGRID) [PMID 32296183]; KRTAP10-3 (BioGRID) [PMID 25416956]; KRTAP10-7 (IntAct/BioGRID) [PMID 25416956, 32296183]; KRTAP10-8 (IntAct/BioGRID) [PMID 25416956, 32296183]; KRTAP10-9 (IntAct/BioGRID) [PMID 25416956, 32296183]; KRTAP11-1 (IntAct/BioGRID) [PMID 32296183]; KRTAP12-2 (IntAct/BioGRID) [PMID 32296183]; KRTAP13-2 (IntAct/BioGRID) [PMID 32296183]; KRTAP13-3 (IntAct/BioGRID) [PMID 32296183]; KRTAP17-1 (IntAct/BioGRID) [PMID 32296183]; KRTAP19-5 (IntAct/BioGRID) [PMID 32296183]; KRTAP19-7 (IntAct/BioGRID) [PMID 32296183]; KRTAP6-2 (IntAct/BioGRID) [PMID 32296183]; KRTAP6-3 (BioGRID) [PMID 32296183]; KRTAP7-1 (IntAct/BioGRID) [PMID 32296183].
TLE5 interacts with KRTAP8-1 (IntAct/BioGRID) [PMID 32296183]; L3MBTL2 (IntAct/BioGRID) [PMID 25416956, 27107012]; LDLR (IntAct/BioGRID) [PMID 32296183]; LDOC1 (IntAct/BioGRID) [PMID 25416956, 32296183]; LENG8 (IntAct/BioGRID) [PMID 32296183]; LHX2 (IntAct/BioGRID) [PMID 35140242]; LHX3 (IntAct/BioGRID) [PMID 32296183, 35140242]; LHX4 (IntAct/BioGRID) [PMID 35140242]; LINC00526 (IntAct) [PMID 25416956]; LMO1 (IntAct/BioGRID) [PMID 25416956]; LMO2 (IntAct/BioGRID) [PMID 25416956, 32296183]; LMO4 (IntAct/BioGRID) [PMID 25416956, 32296183]; LSM2 (IntAct/BioGRID) [PMID 25416956]; LZTS2 (IntAct/BioGRID) [PMID 32296183]; MAGOHB (IntAct/BioGRID) [PMID 25416956, 32296183]; MAPK1 (IntAct/BioGRID) [PMID 32296183]; MAPK14 (IntAct/BioGRID) [PMID 20936779]; MAPRE3 (IntAct/BioGRID) [PMID 32296183]; MBNL1 (IntAct/BioGRID) [PMID 25416956]; MCRS1 (IntAct/BioGRID) [PMID 32296183]; MDFI (IntAct/BioGRID) [PMID 32296183]; MECOM (BioGRID) [PMID 23858473]; MED12L (IntAct/BioGRID) [PMID 32296183]; MED25 (IntAct/BioGRID) [PMID 32296183]; MED31 (IntAct/BioGRID/HPRD) [PMID 16169070].
TLE5 interacts with MED4 (IntAct/BioGRID) [PMID 25416956]; MEIS3 (IntAct/BioGRID) [PMID 32296183]; MEOX2 (IntAct) [PMID 30886144]; MFAP1 (IntAct/BioGRID) [PMID 25416956, 32296183]; MFAP4 (BioGRID) [PMID 33961781]; MIA2 (IntAct/BioGRID) [PMID 25416956]; MIIP (IntAct/BioGRID) [PMID 32296183]; MKRN3 (IntAct/BioGRID) [PMID 27107012, 32296183]; MLH1 (IntAct/BioGRID) [PMID 27229929, 32296183]; MLLT6 (IntAct/BioGRID) [PMID 32296183]; MLX (IntAct/BioGRID) [PMID 25416956, 31515488, 32296183]; MORF4L1 (IntAct/BioGRID) [PMID 32296183]; MORF4L2 (IntAct/BioGRID) [PMID 25416956]; MOV10 (BioGRID) [PMID 22658674]; MSS51 (IntAct/BioGRID) [PMID 32296183]; MSX1 (HPRD) [PMID 16002402]; MSX2 (IntAct/BioGRID) [PMID 32296183]; MTUS2 (IntAct/BioGRID) [PMID 25416956, 27107012, 32296183]; MVP (BioGRID) [PMID 24722188]; MYF5 (IntAct/BioGRID) [PMID 32296183]; MYH7B (IntAct/BioGRID) [PMID 32296183]; MYO15B (IntAct/BioGRID) [PMID 25416956]; MYOD1 (IntAct/BioGRID) [PMID 35140242]; MYOG (IntAct/BioGRID) [PMID 32296183]; NAB2 (IntAct/BioGRID) [PMID 25416956, 32296183].
TLE5 interacts with NAF1 (IntAct/BioGRID) [PMID 32296183]; NBPF19 (BioGRID) [PMID 32296183]; NCDN (IntAct/BioGRID) [PMID 25416956]; NDOR1 (IntAct/BioGRID) [PMID 32296183]; NDUFB7 (IntAct/BioGRID) [PMID 32296183]; NEK6 (IntAct/BioGRID) [PMID 25416956, 32296183]; NFIA (IntAct/BioGRID) [PMID 35140242]; NFIB (IntAct/BioGRID) [PMID 35140242]; NFIX (IntAct/BioGRID) [PMID 35140242]; NLGN3 (IntAct/BioGRID) [PMID 21653829]; NOTCH2NLA (IntAct/BioGRID) [PMID 25416956, 32296183]; NOTCH2NLC (IntAct) [PMID 32296183]; NPAS1 (BioGRID) [PMID 33961781]; NTAQ1 (IntAct/BioGRID) [PMID 27107012, 32296183]; NUDT22 (IntAct/BioGRID) [PMID 25416956, 31515488, 32296183]; NUTF2 (IntAct/BioGRID) [PMID 32296183]; NUTM1 (BioGRID) [PMID 32296183]; OLIG3 (IntAct/BioGRID) [PMID 25416956, 32296183]; OR2T12 (BioGRID) [PMID 25416956]; OSGIN1 (IntAct/BioGRID) [PMID 25416956, 32296183]; OXER1 (IntAct/BioGRID) [PMID 32296183]; P4HA3 (IntAct/BioGRID) [PMID 32296183]; PARVG (IntAct/BioGRID) [PMID 25416956, 27107012, 32296183]; PATZ1 (IntAct/BioGRID) [PMID 32296183]; PAX2 (IntAct/BioGRID) [PMID 35140242].
TLE5 interacts with PAX6 (IntAct/BioGRID) [PMID 35140242]; PAX7 (IntAct/BioGRID) [PMID 35140242]; PAX8 (IntAct/BioGRID) [PMID 32296183, 35140242]; PAX9 (IntAct/BioGRID) [PMID 32296183, 35140242]; PCBP1 (IntAct/BioGRID) [PMID 32296183]; PCNA (IntAct) [PMID 26030842]; PCSK5 (IntAct/BioGRID) [PMID 32296183]; PFDN5 (IntAct/BioGRID) [PMID 32296183]; PHF1 (IntAct/BioGRID) [PMID 32296183]; PICK1 (IntAct/BioGRID) [PMID 32296183]; PITX1 (IntAct/BioGRID) [PMID 32296183]; PITX2 (IntAct/BioGRID) [PMID 32296183]; PLAGL1 (IntAct/BioGRID) [PMID 32296183]; POLR1C (IntAct/BioGRID) [PMID 32296183]; POU2F1 (HPRD) [PMID 16002402]; PPP1R16A (IntAct/BioGRID) [PMID 25416956]; PPP1R16B (IntAct/BioGRID) [PMID 27107012]; PRDM1 (IntAct/BioGRID/HPRD) [PMID 9887105, 35140242]; PRDM14 (IntAct/BioGRID) [PMID 32296183]; PRDM6 (IntAct/BioGRID) [PMID 32296183]; PRKAA1 (IntAct/BioGRID) [PMID 25416956]; PRKAA2 (IntAct/BioGRID) [PMID 25416956, 32296183]; PRKAB2 (IntAct/BioGRID) [PMID 27107012, 32296183]; PRKD2 (BioGRID) [PMID 30652415]; PROP1 (IntAct/BioGRID) [PMID 23732115, 32296183].
TLE5 interacts with PRPF31 (IntAct/BioGRID) [PMID 25416956, 25910212, 27107012, 32296183]; PRR3 (IntAct/BioGRID) [PMID 25416956, 32296183]; PRR35 (IntAct/BioGRID) [PMID 32296183]; PSMB1 (IntAct/BioGRID) [PMID 32296183]; PSMB4 (IntAct/BioGRID) [PMID 32296183]; PSMF1 (IntAct/BioGRID) [PMID 27107012]; PTRH2 (BIND/IntAct/BioGRID/HPRD) [PMID 15006356, 22952044]; QARS1 (IntAct/BioGRID) [PMID 25416956]; RAD51D (IntAct/BioGRID) [PMID 32296183]; RBM10 (IntAct/BioGRID) [PMID 25416956]; RBPMS (IntAct/BioGRID) [PMID 25416956, 27107012, 32296183]; REL (IntAct/BioGRID) [PMID 25416956]; RELA (BIND/BioGRID/HPRD) [PMID 10660609, 15489227]; RFX6 (IntAct/BioGRID) [PMID 25416956]; RHOXF2 (IntAct/BioGRID) [PMID 25416956]; RIBC1 (IntAct/BioGRID) [PMID 32296183]; RIGI (BioGRID) [PMID 32513696]; RIMBP3 (IntAct/BioGRID) [PMID 25416956]; RIPPLY1 (IntAct/BioGRID) [PMID 28514442, 32296183, 33961781]; RIPPLY2 (IntAct/BioGRID) [PMID 28514442, 33961781]; RIPPLY3 (BioGRID) [PMID 33961781]; RNF31 (IntAct/BioGRID) [PMID 25416956]; RORB (IntAct/BioGRID) [PMID 32296183]; RPL18A (IntAct/HPRD) [PMID 16169070]; RUNX1 (BioGRID) [PMID 10825294].
TLE5 interacts with RUSC1 (IntAct/BioGRID) [PMID 32296183]; SAT1 (IntAct/BioGRID) [PMID 32296183]; SCNM1 (IntAct/BioGRID) [PMID 25416956, 27107012, 32296183]; SDCBP (IntAct/BioGRID) [PMID 25416956, 27107012]; SERTAD3 (IntAct/BioGRID) [PMID 32296183]; SET (IntAct/BioGRID) [PMID 32296183]; SF3B4 (IntAct/BioGRID) [PMID 32296183]; SH2B2 (IntAct/BioGRID) [PMID 32296183]; SH3GL3 (IntAct/BioGRID/HPRD) [PMID 16169070]; SHFL (IntAct/BioGRID) [PMID 32296183]; SHISA6 (IntAct/BioGRID) [PMID 32296183]; SIX1 (BIND/IntAct/BioGRID/HPRD) [PMID 12441302, 25416956, 25910212, 32296183]; SIX2 (BIND/IntAct/BioGRID/HPRD) [PMID 12441302, 32296183]; SIX3 (BIND/BioGRID/HPRD) [PMID 12050133, 12441302]; SIX6 (BIND/BioGRID/HPRD) [PMID 12441302, 33961781]; SKIL (IntAct/BioGRID) [PMID 25416956]; SKP2 (BioGRID) [PMID 33754069]; SMAD3 (IntAct/BioGRID) [PMID 25416956, 25910212, 31515488]; SMAD4 (IntAct/BioGRID) [PMID 32296183]; SMARCB1 (IntAct/BioGRID) [PMID 27229929, 32296183]; SMARCD1 (IntAct/BioGRID) [PMID 32296183]; SMG7 (BioGRID) [PMID 29395067]; SNCAIP (IntAct/HPRD) [PMID 16169070]; SNRPA (IntAct/BioGRID) [PMID 32296183]; SNRPC (IntAct/BioGRID) [PMID 25416956, 32296183].
TLE5 interacts with SOHLH1 (IntAct/BioGRID) [PMID 32296183]; SOX15 (IntAct/BioGRID) [PMID 35140242]; SOX17 (IntAct/BioGRID) [PMID 35140242]; SOX2 (IntAct/BioGRID) [PMID 35140242]; SOX5 (IntAct/BioGRID) [PMID 25416956, 32296183, 35140242]; SP7 (IntAct/BioGRID) [PMID 35140242]; SPATA25 (IntAct/BioGRID) [PMID 32296183]; SPG21 (IntAct/BioGRID) [PMID 32296183]; SPMIP9 (IntAct/BioGRID) [PMID 32296183]; SRPK2 (IntAct/BioGRID) [PMID 25416956]; SSC4D (BioGRID) [PMID 32296183]; STARD7 (IntAct/BioGRID) [PMID 28514442, 33961781]; STK16 (IntAct/BioGRID) [PMID 25416956]; STX11 (IntAct/BioGRID) [PMID 25416956, 32296183]; STYXL1 (IntAct/BioGRID) [PMID 17353931]; SUFU (IntAct/BioGRID) [PMID 32296183]; SUPT5H (IntAct/BioGRID) [PMID 27107012]; TBR1 (IntAct/BioGRID) [PMID 35140242]; TBX3 (IntAct/BioGRID) [PMID 25416956]; TBX6 (IntAct/BioGRID) [PMID 32296183]; TBXT (IntAct/BioGRID) [PMID 35140242]; TCEANC (IntAct/BioGRID) [PMID 32296183]; TCF4 (IntAct/BioGRID) [PMID 25416956]; TCF7L2 (IntAct/BioGRID) [PMID 32296183]; TEAD4 (IntAct/BioGRID) [PMID 32296183].
TLE5 interacts with TENT5B (IntAct/BioGRID) [PMID 32296183]; TFAP2D (IntAct/BioGRID) [PMID 32296183]; TFIP11 (IntAct) [PMID 30886144]; THAP7 (IntAct/BioGRID) [PMID 32296183]; TIGD3 (IntAct/BioGRID) [PMID 32296183]; TLE1 (IntAct/BioGRID) [PMID 17353931, 22354967, 33961781]; TLE2 (IntAct/BioGRID) [PMID 24981860, 33961781]; TLE3 (IntAct/BioGRID) [PMID 17353931, 24981860, 33961781, 37689310]; TLE4 (IntAct/BioGRID) [PMID 24981860, 28514442, 33961781]; TLX1 (IntAct/BioGRID) [PMID 35140242]; TLX2 (IntAct/BioGRID) [PMID 35140242]; TLX3 (IntAct/BioGRID) [PMID 35140242]; TMCC2 (IntAct/BioGRID) [PMID 25416956]; TNS2 (IntAct/BioGRID) [PMID 27107012]; TOX3 (BioGRID) [PMID 32296183]; TRAF1 (IntAct/BioGRID) [PMID 25416956, 27107012, 32296183]; TRAF2 (IntAct/BioGRID) [PMID 25416956]; TRIB3 (IntAct/BioGRID) [PMID 32296183]; TRIM23 (IntAct) [PMID 30886144]; TRIM26 (IntAct/BioGRID) [PMID 25416956, 32296183]; TRIM27 (IntAct/BioGRID) [PMID 25416956, 31515488]; TRIM41 (IntAct/BioGRID) [PMID 25416956, 32296183]; TRIP6 (IntAct/BioGRID) [PMID 32296183]; TRMT2A (IntAct/BioGRID) [PMID 32296183]; TSC1 (IntAct/BioGRID) [PMID 32296183].
TLE5 interacts with TSC22D4 (BioGRID) [PMID 25416956]; TSEN15 (IntAct/BioGRID) [PMID 32296183]; TSGA10 (IntAct/BioGRID) [PMID 25416956]; TSGA10IP (IntAct/BioGRID) [PMID 32296183]; TSSK3 (IntAct/BioGRID) [PMID 25416956]; TTC23 (IntAct/BioGRID) [PMID 32296183]; U2AF2 (IntAct/BioGRID) [PMID 25416956, 32296183]; UBAP2 (IntAct/BioGRID) [PMID 32296183]; UBE2H (IntAct/BioGRID) [PMID 27107012]; UBL5 (IntAct/BioGRID) [PMID 32296183]; UBXN11 (IntAct/BioGRID) [PMID 25416956, 32296183]; UBXN6 (BioGRID) [PMID 33961781]; USP2 (IntAct/BioGRID) [PMID 32296183]; USP54 (IntAct/BioGRID) [PMID 32296183]; VENTX (IntAct/BioGRID) [PMID 28514442, 33961781]; VEZF1 (IntAct/BioGRID) [PMID 32296183]; VGLL1 (IntAct/BioGRID) [PMID 32296183]; VIM (IntAct/BioGRID) [PMID 32296183]; VPS37B (IntAct/BioGRID) [PMID 25416956, 32296183]; VPS37C (IntAct/BioGRID) [PMID 25416956, 32296183]; VSX1 (IntAct/BioGRID) [PMID 35140242]; YPEL3 (BioGRID) [PMID 32296183]; YTHDF1 (IntAct/BioGRID) [PMID 32296183]; ZBTB16 (IntAct/BioGRID) [PMID 32296183]; ZBTB24 (IntAct/BioGRID) [PMID 25416956, 32296183].
TLE5 interacts with ZBTB47 (IntAct/BioGRID) [PMID 32296183]; ZFHX3 (IntAct/BioGRID) [PMID 32296183]; ZGPAT (IntAct/BioGRID) [PMID 25416956, 26871637, 31515488, 32296183]; ZIC1 (IntAct/BioGRID) [PMID 32296183]; ZMYND12 (IntAct/BioGRID) [PMID 32296183]; ZNF330 (IntAct/BioGRID) [PMID 32296183]; ZNF34 (BioGRID) [PMID 32296183]; ZNF383 (IntAct/BioGRID) [PMID 32296183]; ZNF408 (IntAct/BioGRID) [PMID 32296183]; ZNF414 (IntAct/BioGRID) [PMID 32296183]; ZNF417 (IntAct/BioGRID) [PMID 32296183]; ZNF467 (IntAct/BioGRID) [PMID 32296183]; ZNF48 (IntAct/BioGRID) [PMID 32296183]; ZNF503 (IntAct/BioGRID) [PMID 32296183]; ZNF524 (IntAct/BioGRID) [PMID 32296183]; ZNF576 (IntAct/BioGRID) [PMID 25416956]; ZNF688 (IntAct/BioGRID) [PMID 32296183]; ZNF785 (BioGRID) [PMID 32296183]; ZNF792 (IntAct/BioGRID) [PMID 32296183]; ZNF835 (IntAct/BioGRID) [PMID 32296183]; ZRANB1 (IntAct/BioGRID) [PMID 32296183].